Organism: Saccharomyces cerevisiae S288C
Source: Gene Ontology annotations
Aspect: biological process
Evidence codes: IDA direct assay; IMP mutant phenotype

Genes annotated directly (1):
- MSS116 (ATP-dependent RNA helicase): involved in, IDA (has input RPO41) PMID:24732805; IMP PMID:24732805

GO term: transcription elongation by mitochondrial RNA polymerase
The extension of an RNA molecule after transcription initiation and promoter clearance at mitochondrial promoter by the addition of ribonucleotides catalyzed by a mitchondrial RNA polymerase.
Identifier: GO:0006392
Synonyms: RNA elongation from mitochondrial promoter; transcription elongation from mitochondrial promoter
Parent terms: is a mitochondrial RNA metabolic process; is a DNA-templated transcription elongation; part of mitochondrial transcription
